SFXN3 (Homo sapiens): relations recorded in curated interaction databases

SFXN3 interacts with ACAT1 (BioGRID) [PMID 26344197]; ALDH3B2 (BioGRID) [PMID 33961781]; ALPG (BioGRID) [PMID 33961781]; ALPI (BioGRID) [PMID 33961781]; APLNR (BioGRID) [PMID 33961781]; AQP3 (BioGRID) [PMID 33961781]; AQP6 (IntAct/BioGRID) [PMID 32296183]; ASPH (BioGRID) [PMID 33961781]; ASXL1 (BioGRID) [PMID 32683582]; BIRC3 (BioGRID) [PMID 30948266]; BSG (BioGRID) [PMID 33961781]; CCNF (BioGRID) [PMID 36114006]; CD80 (BioGRID) [PMID 33961781]; CDC42 (BioGRID) [PMID 31871319]; CDK7 (BioGRID) [PMID 36042349]; CFTR (IntAct/BioGRID) [PMID 17110338, 26618866]; CIT (BioGRID) [PMID 31586073]; CLEC12B (BioGRID) [PMID 33961781]; CLEC4E (IntAct/BioGRID) [PMID 28514442, 33961781]; CLN3 (BioGRID) [PMID 23464991]; CLN5 (BioGRID) [PMID 23464991]; CMKLR1 (BioGRID) [PMID 33961781]; CREB3 (IntAct/BioGRID) [PMID 21516116, 31515488]; CST9L (BioGRID) [PMID 33961781]; CYLD (BioGRID) [PMID 27591049].
SFXN3 interacts with DLST (IntAct/BioGRID) [PMID 29128334]; DNAAF2 (BioGRID) [PMID 26186194, 33961781]; DNAJA2 (BioGRID) [PMID 33961781]; DUSP7 (BioGRID) [PMID 28675297]; DYRK1A (BioGRID) [PMID 30773093]; EBP (IntAct) [PMID 32296183]; EDEM2 (IntAct/BioGRID) [PMID 28514442]; EFNA2 (BioGRID) [PMID 33961781]; EGFR (BioGRID) [PMID 24797263]; ELAVL1 (BioGRID) [PMID 19322201]; EMC1 (BioGRID) [PMID 27342126]; ESR2 (BioGRID) [PMID 29509190]; ESYT1 (BioGRID) [PMID 22939629]; FAM174A (BioGRID) [PMID 33961781]; FAM3C (BioGRID) [PMID 22939629]; FANCD2 (BioGRID) [PMID 31180492]; FCER1G (BioGRID) [PMID 32296183]; FCGR3B (BioGRID) [PMID 33961781]; FFAR1 (BioGRID) [PMID 33961781]; FOXO1 (BioGRID) [PMID 36964488]; GLMP (IntAct/BioGRID) [PMID 28514442, 33961781]; GP9 (BioGRID) [PMID 33961781]; GPBAR1 (BioGRID) [PMID 33961781]; GPR182 (BioGRID) [PMID 33961781]; HLA-DRA (BioGRID) [PMID 33961781].
SFXN3 interacts with HNRNPL (BioGRID) [PMID 28611215]; HSD17B11 (IntAct/BioGRID) [PMID 32296183]; HSD17B13 (IntAct/BioGRID) [PMID 32296183]; HSPA8 (BioGRID) [PMID 32687490]; HSPB1 (BioGRID) [PMID 30669930]; HTT (IntAct) [PMID 32814053]; HUWE1 (IntAct/BioGRID) [PMID 26496610]; ILK (IntAct/BioGRID) [PMID 25852190]; INS (BioGRID) [PMID 32457219]; ISLR (BioGRID) [PMID 33961781]; ITGB7 (BioGRID) [PMID 33961781]; KCNE1 (BioGRID) [PMID 33961781]; KCNK1 (BioGRID) [PMID 33961781]; KIF14 (BioGRID) [PMID 31586073]; KLRB1 (BioGRID) [PMID 33961781]; KLRD1 (BioGRID) [PMID 33961781]; LAMB3 (IntAct/BioGRID) [PMID 26496610]; LAMP2 (IntAct/BioGRID) [PMID 28514442, 32814053, 33961781]; LAMP3 (BioGRID) [PMID 33961781]; LATS1 (BioGRID) [PMID 35941108]; LEPROTL1 (IntAct/BioGRID) [PMID 32296183]; LRRC25 (BioGRID) [PMID 33961781]; LRRC55 (BioGRID) [PMID 33961781]; LRRN4CL (BioGRID) [PMID 33961781]; MAD2L2 (IntAct/BioGRID) [PMID 29656893].
SFXN3 interacts with MAGEA8 (BioGRID) [PMID 33961781]; MAPT (IntAct) [PMID 35063084]; MGARP (BioGRID) [PMID 33961781]; MMGT1 (BioGRID) [PMID 27342126]; MOV10 (BioGRID) [PMID 22658674]; MPV17 (BioGRID) [PMID 22939629]; MYC (BioGRID) [PMID 29467282]; NAAA (BioGRID) [PMID 33961781]; NDUFA4 (BioGRID) [PMID 27499296]; NDUFS3 (BioGRID) [PMID 27499296]; NPTN (BioGRID) [PMID 33961781]; NRG1 (IntAct/BioGRID) [PMID 26186194, 28514442, 33961781]; NTRK1 (BioGRID) [PMID 25921289]; NUFIP1 (IntAct/BioGRID) [PMID 26186194, 28514442]; NXF1 (BioGRID) [PMID 22658674]; OSTM1 (BioGRID) [PMID 33961781]; PARL (IntAct/BioGRID) [PMID 31617661]; PDCD1 (IntAct/BioGRID) [PMID 28514442, 33961781]; PDE2A (BioGRID) [PMID 33087821]; PDHA1 (IntAct/BioGRID) [PMID 29128334]; PJA1 (BioGRID) [PMID 26186194]; PLP2 (BioGRID) [PMID 22939629]; PML (IntAct/BioGRID) [PMID 26496610]; RAB4B (IntAct/BioGRID) [PMID 26496610]; RAC2 (BioGRID) [PMID 31871319].
SFXN3 interacts with RAMP3 (BioGRID) [PMID 33961781]; REEP4 (IntAct/BioGRID) [PMID 32296183]; RETREG3 (IntAct/BioGRID) [PMID 32296183]; RHOA (BioGRID) [PMID 31871319]; RHOB (BioGRID) [PMID 31871319]; RHOF (BioGRID) [PMID 31871319]; RHOH (BioGRID) [PMID 31871319]; RHOJ (BioGRID) [PMID 31871319]; RHOU (BioGRID) [PMID 31871319]; RUSF1 (IntAct/BioGRID) [PMID 32296183]; RYBP (IntAct) [PMID 34316702]; SCN3B (IntAct/BioGRID) [PMID 28514442, 32296183, 33961781]; SFXN1 (BioGRID) [PMID 22939629]; SH3GLB1 (IntAct) [PMID 32814053]; SLC15A1 (IntAct/BioGRID) [PMID 28514442, 33961781]; SLC1A1 (BioGRID) [PMID 33961781]; SLC22A4 (BioGRID) [PMID 33961781]; SPRYD7 (BioGRID) [PMID 33961781]; SPTAN1 (BioGRID) [PMID 22939629]; SRSF5 (BioGRID) [PMID 22939629]; STAU1 (BioGRID) [PMID 36232890]; STOM (BioGRID) [PMID 22939629]; SURF1 (BioGRID) [PMID 22939629]; SYP (IntAct/BioGRID) [PMID 28514442, 33961781]; TARBP2 (IntAct/BioGRID) [PMID 26186194, 28514442].
SFXN3 interacts with THTPA (BioGRID) [PMID 33961781]; TIMM17A (BioGRID) [PMID 22939629]; TIMM50 (BioGRID) [PMID 22939629]; TLCD4 (IntAct/BioGRID) [PMID 32296183]; TMEM108 (BioGRID) [PMID 33961781]; TMEM14B (IntAct/BioGRID) [PMID 32296183]; TMEM150A (BioGRID) [PMID 33961781]; TMEM184A (BioGRID) [PMID 33961781]; TMEM51 (IntAct/BioGRID) [PMID 32296183]; TMEM63A (BioGRID) [PMID 33961781]; TMX2 (IntAct/BioGRID) [PMID 32296183]; TNFSF8 (BioGRID) [PMID 33961781]; TOMM20 (BioGRID) [PMID 22939629]; TOMM22 (IntAct/BioGRID) [PMID 22939629, 28514442, 33961781]; TOR1AIP2 (BioGRID) [PMID 33961781]; TRIM16L (IntAct/BioGRID) [PMID 28514442, 33961781]; TRIM67 (BioGRID) [PMID 36215168]; TUFM (BioGRID) [PMID 22939629]; UCHL3 (BioGRID) [PMID 30559450]; UQCRQ (BioGRID) [PMID 26344197]; VAMP2 (BioGRID) [PMID 22939629]; VDAC1 (BioGRID) [PMID 22939629]; VDAC2 (BioGRID) [PMID 22939629]; VIRMA (BioGRID) [PMID 29507755]; XRCC3 (IntAct/BioGRID) [PMID 26496610].
SFXN3 interacts with ZDHHC15 (IntAct) [PMID 32296183]; ZMYM2 (BioGRID) [PMID 26186194]; ZRANB1 (BioGRID) [PMID 35944360].